Gene set: MP_EPIDERMAL_HYPERPLASIA
Species: Mus musculus
Database: MSigDB 2026.2.Mm, Mammalian Phenotype Ontology
Description: increase in the number of normal cells in normal arrangement in the epidermis, typically resulting in increased thickness
Exact source: MP:0001222

Members (66):
Acer1, Akt1, Ass1, Cask, Cav1, Cd109, Chuk, Cst6, Ctse, Ctsl, Cyld, Dgat1, Dkc1, Dsc1, Dsg4, Ercc3, Errfi1, Fbxo11, Fgfr2, Foxp3, Gjb3, Gk5, Gpx8, Grhl3, Gsdma3,
Gtf2ird1, Hr, Itgb2, Jag2, Krt10, Krt2, Lamc2, Lbr, Lmna, Lrig1, Ly6a, Mapk9, Mpzl3, N4bp1, Nfkbiz, Pkp3, Pla2g4e, Plcl1, Pnpla1, Ppard, Ppp1r13l, Ppp2r5a, Prkca, Prkch, Ptch2,
Rabgef1, Rag1, Rassf9, Rela, Relb, Ripk4, Sav1, Sdr9c7, Sfn, Sharpin, Shh, Sox21, Ttc7, Wdr1, Xpc, Zdhhc13
